Organism: Sus scrofa
Source: Gene Ontology annotations
Aspect: molecular function
Evidence codes: IEA electronic annotation

Genes annotated directly (2):
- MECR (mitochondrial trans-2-enoyl-CoA reductase): enables, IEA
- FASN (fatty acid synthase): enables, IEA

GO term: enoyl-[acyl-carrier-protein] reductase (NADPH) activity
Catalysis of the reaction: a 2,3-saturated acyl-[ACP] + NADP+ = a (2E)-enoyl-[ACP] + H+ + NADPH.
Identifier: GO:0141148
Parent terms: is a enoyl-[acyl-carrier-protein] reductase [NAD(P)H] activity
